microRNA set: WP534 Glycolysis and Gluconeogenesis
Species: Homo sapiens
Database: miEAA, miRWalk Pathways mature

microRNAs (112):
hsa-let-7b-5p, hsa-let-7c-5p, hsa-miR-100-5p, hsa-miR-106b-3p, hsa-miR-10a-5p, hsa-miR-10b-5p, hsa-miR-1180-3p, hsa-miR-122-5p, hsa-miR-1226-3p, hsa-miR-1229-3p, hsa-miR-124-3p, hsa-miR-125a-5p, hsa-miR-125b-5p, hsa-miR-1260b, hsa-miR-1262, hsa-miR-1296-5p, hsa-miR-1301-3p, hsa-miR-130b-5p, hsa-miR-133a-3p, hsa-miR-133b, hsa-miR-143-3p, hsa-miR-148a-3p, hsa-miR-149-5p, hsa-miR-155-5p, hsa-miR-15a-5p,
hsa-miR-15b-5p, hsa-miR-16-5p, hsa-miR-17-3p, hsa-miR-17-5p, hsa-miR-181b-5p, hsa-miR-181d-5p, hsa-miR-183-5p, hsa-miR-185-5p, hsa-miR-186-3p, hsa-miR-186-5p, hsa-miR-18a-3p, hsa-miR-191-5p, hsa-miR-193b-3p, hsa-miR-195-5p, hsa-miR-196a-5p, hsa-miR-196b-5p, hsa-miR-197-3p, hsa-miR-204-5p, hsa-miR-20a-3p, hsa-miR-20a-5p, hsa-miR-21-5p, hsa-miR-22-3p, hsa-miR-221-3p, hsa-miR-222-3p, hsa-miR-223-3p,
hsa-miR-23a-3p, hsa-miR-23b-3p, hsa-miR-24-3p, hsa-miR-25-3p, hsa-miR-26b-5p, hsa-miR-27b-3p, hsa-miR-296-3p, hsa-miR-29b-2-5p, hsa-miR-29c-3p, hsa-miR-30a-5p, hsa-miR-30c-5p, hsa-miR-3177-3p, hsa-miR-3187-3p, hsa-miR-320a-3p, hsa-miR-320b, hsa-miR-320c, hsa-miR-324-3p, hsa-miR-324-5p, hsa-miR-326, hsa-miR-328-3p, hsa-miR-330-3p, hsa-miR-330-5p, hsa-miR-331-3p, hsa-miR-335-5p, hsa-miR-33a-5p,
hsa-miR-342-3p, hsa-miR-342-5p, hsa-miR-346, hsa-miR-34a-5p, hsa-miR-375-3p, hsa-miR-378a-3p, hsa-miR-423-3p, hsa-miR-423-5p, hsa-miR-425-3p, hsa-miR-455-3p, hsa-miR-484, hsa-miR-501-5p, hsa-miR-520a-3p, hsa-miR-520b-3p, hsa-miR-520e-3p, hsa-miR-589-5p, hsa-miR-615-3p, hsa-miR-644a, hsa-miR-671-5p, hsa-miR-744-5p, hsa-miR-760, hsa-miR-766-3p, hsa-miR-769-3p, hsa-miR-769-5p, hsa-miR-877-3p,
hsa-miR-9-5p, hsa-miR-92a-1-5p, hsa-miR-92a-3p, hsa-miR-92b-3p, hsa-miR-92b-5p, hsa-miR-93-3p, hsa-miR-93-5p, hsa-miR-935, hsa-miR-96-5p, hsa-miR-98-5p, hsa-miR-99a-5p, hsa-miR-99b-5p
